# glucuronosyl-N-acetylglucosaminyl-proteoglycan 4-alpha-N-acetylglucosaminyltransferase activity (GO:0050508)

Organism: Homo sapiens
Source: miEAA, GO Annotations indirect mature

microRNAs (42):
hsa-miR-1233-5p, hsa-miR-134-3p, hsa-miR-15a-5p, hsa-miR-15b-5p, hsa-miR-16-5p, hsa-miR-186-5p, hsa-miR-195-5p, hsa-miR-203a-3p, hsa-miR-204-3p, hsa-miR-218-5p, hsa-miR-2278, hsa-miR-3133, hsa-miR-3153, hsa-miR-320a-3p, hsa-miR-375-3p, hsa-miR-424-5p, hsa-miR-4524a-5p, hsa-miR-4524b-5p, hsa-miR-4646-5p, hsa-miR-4648, hsa-miR-4654, hsa-miR-4668-5p, hsa-miR-4747-5p, hsa-miR-4769-5p, hsa-miR-497-5p,
hsa-miR-5003-5p, hsa-miR-503-5p, hsa-miR-510-3p, hsa-miR-513b-5p, hsa-miR-5196-5p, hsa-miR-6074, hsa-miR-6077, hsa-miR-6124, hsa-miR-646, hsa-miR-654-3p, hsa-miR-6733-5p, hsa-miR-6739-5p, hsa-miR-6778-5p, hsa-miR-6838-5p, hsa-miR-6846-3p, hsa-miR-6859-3p, hsa-miR-7114-5p
